barbed-end actin filament capping
Candida albicans SC5314, Gene Ontology annotations

The binding of a protein or protein complex to the barbed (or plus) end of an actin filament, thus preventing the addition, exchange or removal of further actin subunits.

Identifier: GO:0051016
Synonyms: barbed-end actin capping activity; barbed-end F-actin capping activity; plus-end actin filament capping activity; plus-end F-actin capping activity
Parent terms: is a actin filament capping
Aspect: biological process
Evidence codes: IBA biological aspect of ancestor

Genes annotated directly (3):
- CAALFM_C401950WA (F-actin-capping protein subunit beta): involved in, IBA
- CAALFM_CR01180WA (uncharacterized protein): involved in, IBA
- CAALFM_C206770WA (uncharacterized protein): involved in, IBA
